Gene list: Spondylosis with myelopathy
Species: Homo sapiens
Database: Enrichr library PheWeb 2019
Set type: genes mapped to variants associated with a trait
Resource: http://pheweb.sph.umich.edu/

Genes (18):
- ACKR3 (atypical chemokine receptor 3)
- ADGRD1 (adhesion G protein-coupled receptor D1)
- BCL6 (BCL6 transcription repressor)
- CHRM3 (cholinergic receptor muscarinic 3)
- CTNNA3 (catenin alpha 3)
- EEIG1 (estrogen-induced osteoclastogenesis regulator 1)
- ERBB4 (erb-b2 receptor tyrosine kinase 4)
- ERC2 (ELKS/RAB6-interacting/CAST family member 2)
- FAM9B (family with sequence similarity 9 member B)
- ICE1 (interactor of little elongation complex ELL subunit 1)
- INSC (INSC spindle orientation adaptor protein)
- IRX5 (iroquois homeobox 5)
- PDE1C (phosphodiesterase 1C)
- PRKCE (protein kinase C epsilon)
- RP11-211G3.3
- TLL1 (tolloid like 1)
- TRAM1L1 (translocation associated membrane protein 1 like 1)
- ZNF670 (zinc finger protein 670)
